MECOM (MDS1 and EVI1 complex locus) (part 3 of 5)
Homo sapiens, GTRD 20.06

Method: at least one ChIP-seq meta-cluster of the factor in the promoter, -1000 to +100 bp from the transcription start site

Bound genes, continued:
IL12RB2, DCAF6, SMUG1, XDH, SRXN1, FBXL13, BCAP29, PPP1R18, HSPA6, MYO1A, CLASP2, TACO1, ADPGK, ENSG00000259581, NCKIPSD, RAD9B, DCTN4, AC084018.2, GALNT11, AC104389.5, GPA33, LINC01600, MIR599, ANXA2R, SPEF2,
ENSG00000259115, TRIM56, MRPS21, LOC105371240, TBC1D10C, SLC38A2, RNASEH2C, PRDM10, AC068580.1, POLM, DAD1, ENSG00000249599, INHBA, TESK1, WDR27, CALN1, ENSG00000227295, PIP5K1B, STX5-DT, ERCC1, ENSG00000249846, SLC39A4, GABPB2, FBXL20, NADK,
ATP6V1E1, PNPO, NEU1, SEMA4B, WHAMM, RNU6-1095P, UQCC5, CHRM3-AS2, CCDC61, KCTD9, MRPS31, AOX2P, CNOT7, PPP2R2A, KCTD8, FAM162A, ADRM1, ENSG00000244513, MIR4767, ACTR3BP2, ENSG00000267228, ENSG00000278130, AMN1-AS1, TMEM97, GPATCH2L,
VNN2, LPP-AS2, AC114956.3, MRPL4, BICD1, AP000781.1, ENSG00000267681, STIM2, TACC2, CAPN14, RAB4A, UTP11, GON7, CELA2A, VSTM4, MSX1, ENSG00000230690, MT-ND1, RNU6-2, LRCH4, YIPF2, TAB2, AL365436.2, C8orf17, GNS,
CCND1, ZNF319, TMEM198, ENSG00000166272, ZBTB44-DT, GTF2A1, ENSG00000222460, CAMLG, BLOC1S5-TXNDC5, ENSG00000257303, LIN7B, AC010761.5, PPBPP1, RCBTB1, ENSG00000279065, LINC00240, C1QTNF5, RMI2, RBM15B, BORCS8, AC027644.3, COX8A, SLC31A2, PCBP1, CCDC93,
TMEM59, ANKRD10, SPNS1, UPF1, KCNIP2, RNU1-124P, ITGB7, LINC00910, PADI4, FRMD8, IMMP1L, CD74, CSF1R, ENSG00000279591, AL020996.3, UHMK1, ZFYVE21, ZSCAN25, ENSG00000273004, ENSG00000269181, TPI1, PODNL1, ENSG00000224082, ASB7, KIAA0753,
PIK3R5, AURKBP1, Z82244.2, UBA5, AC011445.2, AC008608.2, COA3, SSC4D, RNU1-96P, NUP35, ADAMTSL5, NSUN4, LOC124902860, ZNF12, RSL24D1, RNF152, TBX21, UBE2F-SCLY, ESPNL, PRKG1-AS1, INAVA, TNFRSF1A, ENSG00000259132, WDR75, SPTBN1,
ZNRD2, ENSG00000254887, UBL5, AC011731.1, PXT1, IKZF1, GTF2F1, SIRPG, BAG3, LOC105371773, SPTY2D1, ENSG00000261029, RSPH3, CLCF1, ZDHHC7, DR1, SERINC3, RPS4Y1, INTS8, PDE1B, ENSG00000171570, MMP11, UBXN7, SNORD49A, RBM27-POU4F3,
ENSG00000279369, MRPS25, AP005271.1, DIRAS2, RDUR, DDIAS, MRPS35, SLC71A1, UFD1-AS1, DIO2, PAICS, NAA40, LINC00487, HCCS-DT, BUB1B, CRELD2, CEP68, PAK1, SECISBP2, AGFG1, MRPL51, VPS41, RAET1E-AS1, IFT38, AC027335.1,
ENSG00000232916, ZMYM4, MATN1-AS1, PTPN23, NDUFA6-DT, AC114730.1, WDTC1, MT-TT, SORBS1, TYRP1, GAPDH, MYC, ENSG00000163156, VPS25, ENSG00000228620, LDLRAP1, SLA, ENSG00000239969, APBA1, ZNF544, BOLA1, SEC24A, TMEM182, CRYZ, ENSG00000279075,
LINC01635, USP36, RAB11FIP3, MRPL34, ENSG00000253460, SART3, HEXD, ENSG00000237065, AC073842.1, ENSG00000227775, IDH1, KDM5C, DCSTAMP, TASP1, NSMCE3, POMZP3, ENSG00000249334, DNAJB4, AL050403.2, ENSG00000270775, USP48, GSTA4, SUPT4H1, AC007283.1, CS,
ABHD16A, RO60, SNORA17B, COL17A1, SLC16A10, HTR7, ME2, PEX3, ALKBH5, TRMU, RN7SL168P, MSANTD1, AC010632.2, MESP1, RFPL4AP5, MRPL33, TBCA, GNPAT, RBM11P1, MC5R, ISLR2-AS1, PAQR4, LAMP1, ENSG00000250979, HPGDS,
AL121790.2, ACAA2, CARMIL2, SETD1B, ABCA17P, USHBP1, RNU6-767P, ENSG00000279865, DNAJA4, CD69, CDC27, EHD4, MYO5A, EXOC2, HOXB3, DHDH, HLTF-AS1, NOL10, B4GALT3, ENSG00000233937, MASTL, LOC100506235, DOCK8, GALNT1, RN7SKP82,
UBASH3B, LNCOC1, RN7SL2, ENSG00000145391, BIN1, LOC124904411, MTHFD1L, ARPP19, ZBTB16, CARMIL1, HSPE1-MOB4, CANX, ENSG00000279775, TXNDC9, TRD-AS1, CNIH3, POU2AF1, TYMS, PICART1, CCDC110, ENSG00000260031, PAX5, LRRC42, MFHAS1, RIMOC1,
AC013403.2, AC004069.1, ENSG00000270177, RCAN3, RNF223, CCDC87, HDGF, GDI1, MFSD11, COPS8-DT, C19orf44, ENSG00000250938, PI16, BARD1, MYH9-DT, ZC3H6, ENSG00000280187, FRG1, RPPH1, GOLM2, LRRC45, TOR1AIP2, OR2T10, C2orf68, ECHDC1,
LCLAT1, SGSH, TRAJ45, PMF1-BGLAP, SPATA1, EIF2B4, RPS18, SNORA44, RASAL1, CLTA, PCDH1, ENSG00000280893, CARD16, ENSG00000250790, SCLY, LOC388282, MAP3K11, CAPS2, INTS6-AS1, HM13, IL5RA, MAST1, RERG, MICU3, SEC61A2,
VPS9D1, CAPN10-DT, PHLDA3, RPS6KB2, MPC1, ENSG00000264920, TMEM69, PPP1R16B, SLX4, AL138895.1, PCMTD1, RBM15, CHAF1B, SH3YL1, ENSG00000167774, NPC1, IL17RC, PLCB4, RNA5SP184, TRIP6, CDCA5, LINC01271, FOCAD, CC2D2A, TSPAN17,
GPR137, EMP1, ENSG00000275348, VRTN, RAB21, RNU6-481P, ENSG00000203441, AC246787.2, ATP5MF, WEE1, NETO2, MED31, ENSG00000260479, H2BC5, VAMP1, ATG13, FBXL14, BBS9, AL592295.4, SERPINE2, BTBD8, LINC02274, VPS16, ATP5MC3, ENSG00000232912,
SYTL5, AL592424.1, ATP5F1A, ENSG00000176510, TGM2, ENSG00000225446, MACO1, PAWRP1, ZNF474, LAPTM4B, AKT1S1, LCOR, NDUFC2-KCTD14, GPATCH4, MTMR3, NAPB, GGH, MRPL10, ZBTB47, ASH2L, WIZ, ARHGAP30, NUP214, ROGDI, POC1A,
ENSG00000257052, LOC100652758, ENSG00000235280, ZBTB45, ILK, UVRAG, NUP43, ACTE1P, PRKDC, MIMS1, MSTO1, ZNF484, TIMELESS, LITAF, AC004801.3, EPB41, TENT4A, LRRC63, CANT1, FZD3, ZNF439, ENSG00000229386, FMN1, PPARD, CCDC125,
NOTCH2NLA, PROCR, PLXNB1, ENSG00000280077, PHAF1, COX19, VPS37B, TMEM9B, RITA1, COA8, MOCS3, FGR, KLF4, ENSG00000234784, CRACD, H3C11, BBOF1, ZSWIM8, MKNK1, AKAP6, RPL23AP5, C12orf42, AC135048.3, ENSG00000125695, CD247,
ADGRF3, ENO1, GET3, PPP3CB-AS1, AC084018.1, AADAT, LRATD2, GPR141, CROT, LCMT1-AS1, PDXDC2P-NPIPB14P, TMEM191A, POM121C, FGD6, PSMB2, NFIC, PSPH, ARHGEF39, CCDC122, HERPUD2-AS1, ENSG00000228624, LINC02644, ORMDL2, CCDC3, RAD21L1,
FGFR1OP2, FAM167A, ENSG00000276609, NAT1, EME1, NREP, CRLF2, AC243585.2, MISO1, CTHRC1, SPTBN4, ENSG00000234832, SGSM2, DHRS4L2, RBMS3-AS3, HID1, EIF6, TMEM30CP, RNASEH2B, TMEM131L, EFCAB8, H2AC12, AC092468.1, ENSG00000255396, ENSG00000270954,
NKAPD1, CD300LD, AP003119.1, PJVK, UBA1, SCNN1A, SLC25A22, SPAAR, JTB-DT, SLC68A1, LAIR1, ZDHHC20, IL20RA, CSK, CPSF4, CTDSP1, NLE1, PRDM15, NEU3, RN7SL832P, SLC39A8, MSANTD2-AS1, RAB13, ZNF865, ENSG00000267140,
CD101, AC110285.6, TRIM13, HTT, UBC, LOC101929609, IFIH1, LOC105377134, PCED1B, ITFG2, CYFIP2, TIMM44, PWP1, AC009133.2, LINC01163, ENSG00000213160, ENSG00000230526, RPL7AP65, FAR2-AS1, ZMIZ1-AS1, NEMF, ENSG00000282527, SH3GL1, RNU6-169P, RAPGEF2,
TCEA2, ENSG00000269151, URI1, BACE1, R3HDML-AS1, ENSG00000240050, FITM2, ATP5MK, CNTN2, HIPK1, PDE4D, BID, MRPS28, NUP98, SSBP3, ENSG00000271849, ATG7, LAPTM4A, PLAUR, NECAP2, PLEKHG4, SEC61B, TRIM69, FERMT3, ITGB2-AS1,
SMYD5, AL596094.1, MICOS10, CCDC121, LINC01819, MIR4437, COX7C, NFU1, KCTD16, HSD11B1L, ENSG00000250740, MIR3928, MARCHF1, PRAG1, PIP4P1, KIF18A, MCL1, MRPL20-AS1, SSH3, IGLV3-6, AL008718.2, GCSAM, ENSG00000203761, TBC1D31, DTNB,
ABLIM3, SIGIRR, CHMP7, MIR210, CAPN15, CKAP2, F2RL1, AC026950.2, NPR3, FHL1P1, TGFBR1, ENSG00000268267, SSR1P1, COPS8, DNAJB8-AS1, ENSG00000256377, ZNF419, INTS5, LOC105369167, TADA2B, PRKD3-DT, CBLL1, TTBK2, MIR181B2, TRGV5,
AC021016.2, PYM1, MIR4777, IYD, FKBP2, AC079305.1, FEZ2, HAVCR2, ENSG00000252211, MRPL42, ENSG00000280166, ANKRD62, KDM1B, AGO2, LINC01562, ENSG00000151067, SCUBE1-AS1, MAN1B1, IFFO2, ARPC4, ENSG00000224093, EGFR, CYB561A3, SIX3, ENSG00000279430,
PRMT5, DDIT3, THSD7B, BCRP2, ENSG00000203497, CSNK2A1, MIR625, ENSG00000250826, AC091563.1, ITPR1, ZNF101, IMPDH2, NOP10, PTPN13, AC010768.2, NAB2, ELOVL3, TRBV6-7, AC002310.2, IL17RD, IGHVIII-47-1, PKD2, FUCA1, CAT, PGBD4,
ENSG00000272086, KCNAB1, NDUFB8, MYEOV, TUT1, ENSG00000277288, YWHAZ, NSMCE1-DT, MAP3K14, DRG2, LOC124904668, CXCL16, ENSG00000214051, MAP7, ENSG00000231441, KRT36, LINC01433, ENSG00000242242, ANAPC7, ENSG00000275646, GALNT3, SIRT3, ZNF169, FCGR1BP, CFAP44,
WDR91, METTL18, AC051619.4, TGFBR2, MALAT1, WDR19, GRPEL1, TM9SF4, IGBP1, RPS27L, ENSG00000269533, AC078929.1, VPS37A, DMRTA2, ENSG00000259843, ZNF337-AS1, BNC2, MSL2, PPIL4, TMX3, CPEB2, PARG, EML5, ANGEL2, PSMB10,
WNT1, LOC124902108, MCTP2, CMTR2, GAK, VPS33B, TBC1D32, ABCD3, ITGAE, RGL1, RPS6, HCCS, LDLR, YJU2, MIR150, AC006115.1, BRI3BP, RHOV, ENSG00000271414, PTBP3, CDC40, ENSG00000283352, LOC124900372, NXPE3, BBS1,
NR6A1, FBXL8, DIDO1, ENSG00000166848, ENSG00000230710, PLCB2, HINT1, KPNB1, ENSG00000269998, SLC24A3, CNOT8, SAMM50, CDC5L, PLEKHM1P1, LSM8, PNKD, KIF26B, CDHR2, VIRMA-DT, NELFE, GAS2L3, ZNF185, RRN3, RPUSD4, BST2,
ENSG00000215156, ENSG00000249189, ENSG00000214867, UBQLN1, NAPA, CABLES2, UMAD1, TMEM91, PPP4R3A, ENSG00000225813, RNU5E-4P, SPAG8, ZNF583, SCN2A, NSFL1C, LOC283683, ZNF839, SND1, PDK3, S100A5, ENSG00000224043, ZNF460-AS1, FMC1, TCTN1, ITK,
ENG, LGMN, CROCCP2, LOC101929657, ELF1, LILRA2, SLC27A4, LOC101929073, RASGEF1A, NGLY1, MEAF6, ARHGEF17-AS1, MGAT1, ARHGEF3, LOX, ZC3H15, GADL1, ANO6, NLN, PDIA4, AKR1B1, LPIN1, CAMK2G, CDO1, PRKRA,
TRIM52, PRRC2C, LANCL2, NXPH4, C4orf50, PC, ELP5, PDLIM5, HAUS4, PPP2R5D, DIP2C, RNU6-750P, SUGT1-DT, PLB1, FCF1, H3-3B, FAM120AOS, UFD1, ENSG00000223935, STAG3L1, PTGS2, ACOT6, RPL7P30, REL, LOC124901990,
PRAME-AS, ENSG00000259531, DISC1, RNA5SP22, ENSG00000278234, EML2, MPO, EOLA1, RAB7B, EIF3B, MAST3, ENSG00000235369, GLTC1, SNRPD3, AFG1L, ABT1, ORC1, ACTL6A, SIPA1L3, S1PR1, AC093702.1, BSN-DT, ENSG00000283563, TRIM9, ROM1,
P3H3, LSG1, ENDOV, DOCK10, THAP10, UBE2D1, RNU2-6P, LINC01603, ENSG00000228848, GATAD2A, CACNA2D1, AC005920.1, CALCOCO2, CEACAM7, FAM76B, AL031587.4, ASS1, TBCC, ZNF292, TDRD7, CSMD3, CDKAL1, SH3KBP1, MAFG, TNFAIP3,
PPP4R4, SLC35H1, C10orf95-AS1, SRSF4, MIR99AHG, MIA3, AC025442.1, TNIP1, ENSG00000269054, CFAP410, PSRC1, ENSG00000115239, OSBPL10-AS1, DENND4B, ENSG00000279340, TRIT1, YWHAB, LRRC25, ZZEF1, ENSG00000234174, SC5D, ZC4H2, AFG2B, APTR, TMEM33,
AL109614.1, AC022364.1, CKMT2, RAB3C, GOLGA2, OXCT1, BRIX1, UNC93B1, RETSAT, FAAP100, MRPS30-DT, PMVK, TMCC1, AC067852.3, USP1, LOC124909376, C6orf89, AC023469.2, PDIK1L, MCF2L2P1, GGCTP1, MIOS, AC006146.1, AARS1, GSAP,
AP001363.2, RNU6-821P, RPS15A, SETX, LINC01303, ADAMTSL2, SAP130, TAF9, HSPA1L, FUT4, EDEM3, UBE2Q2P1, ENSG00000257252, MFNG, DNA2, ENSG00000279838, C11orf91, ENSG00000227543, CD101-AS1, HOXA3, FAM124B, ENSG00000199815, LOC107985020, CEACAM21, AP4B1,
RMI1, LRP1, IBA57-DT, AGBL5, IGF2BP3, PCOLCE2, SH3PXD2A-AS1, MAPKAPK3, HDAC9, FIS1, TLR1, MLLT3, ENSG00000283686, PKMYT1, BTF3L4, ENSG00000237352, LOC124904795, COG1, SMG1P1, SCAND1, TMEM50B, AANAT, RBKS, APBB2, PLEC,
COA6-AS1, EMC6, RIN3, STX16, ACACA, CBLN1, MIR3190, ARHGAP23, RAC1, NHSL2, STAP1, TBX6, ENSG00000254348, ENSG00000237402, SMAD3, SREK1IP1, GPR155, ATIC, AL355075.3, AKAP7, CYP20A1, RPL31P62, AJ003147.2, ENSG00000214559, ZNF576,
HOXB-AS3, C18orf54, ENSG00000178882, ETV3, AL133372.2, CALCA, ENSG00000236894, ALPK1, MSANTD4, ARHGEF2, NEURL2, SNHG12, MRTFA, TUBG2, NT5C1B, SERP1, CLNS1A, BATF3, RHOBTB2-AS1, ZFYVE28, EBAG9, DIS3L-AS1, C8orf76, SNORD84, ZNF780A,
SYNRG, CHRNA9, PCNPP2, ENSG00000279022, RNFT1-DT, NDUFV1, RAB26, RN7SKP43, PTENP1, TMEM39B, MESTP3, ANKRD19P, NOL8, MAPRE2, ENSG00000277809, RASSF5, CCDC71L, ENSG00000226747, EMC3, LOC124902439, TRPC2, ARRDC1, MIR6859-1, ZGPAT, RNASET2,
METTL1, FREM1, RTEL1, RNF216, USP14, RNU6-565P, MED12L, LOC107985532, ELAPOR2, MECOM, CYBC1, ENSG00000248861, RN7SL371P, MYO5C, MAP3K20, WASHC2C, GLUD1P2, SPATA12, ENSG00000133808, LINC00680, COXFA4, OR5M6P, AC103703.1, ENSG00000260519, LINC02762,
SLC35B2, OTULIN-DT, SCRT2, ENSG00000272081, POLR2F-AS1, AL583810.3, ENSG00000280778, AC027018.1, SLCO5A1-AS1, AC006116.7, CST7, EPC2, AL513314.1, LINC02851, LINC00958, KDM2A, IGFBP2, SRP9, MINDY1, AIFM1, ZNF335, IDH3A, FBXO16, ZBTB44, AC022165.1,
SERPINB6, METRN, PSMG3, TESMIN, PLAG1, ATE1, WASF2, ADGRE1, OR51C4P, KIAA0232, SUMO1, GAPLINC, AC135279.4, TM9SF2, WASL, ZNF514, ENSG00000275017, ITGA7, ENSG00000215478, FAM81B, PIGN, MIR7845, AC137834.2, ENSG00000279520, STRN4,
ITPKB, RNF187, ASAH1, SLAMF1, ZFP64, PIGH, ENSG00000145075, RPL9P17, SCG5, ENSG00000241030, LINC00892, C2orf69, GPX1, EIF4A3, BTN3A2, TRIM41, RAB24, AC145285.6, NUDCD3, SIGLEC15, CHST2, TNFSF13, FNDC11, TAB3, CCT4,
TMED8, NEK10, IGHE, ZC3HAV1, CEP41, DPM2, ARTN, A1BG, B3GAT3, ASPRV1, RHOT2, CPLANE1, AF213884.3, MANF, FYN, ADARB2-AS1, AOAH, LIAS, TMEM18-DT, ELF3, OGFOD3, FAM185A, ZNF414, ENSG00000279382, AL157813.1,
TRAV9-2, TNFAIP8, B3GALT4, FAM8A1, RFC3, ICAM4-AS1, RN7SL45P, UQCC6, DDX39B, GTF2H1, MIEF1, EIF3K, PIEZO2, TEX2, DYNC2H1, SRF, AC084398.2, SH2B2, DNAJC4, HNRNPUL2-BSCL2, EEF1AKMT2, MT-ND3, SPAG16, FKBP8, LOC124900256,
UCHL5, ARHGAP18, LOC101927708, EMX2OS, ENSG00000269546, SCAF11, ZNF431, NSMCE2, ENSG00000225264, PRMT7, ENTPD4, RN7SKP157, SECTM1, LINC00243, ITGB4, TMC7, ABI1, THEM4, ZZZ3, ENSG00000276528, TRAK1, ARSA, NOSIP, SNRPD1, PIDD1,
TOMM40, CFAP68, BSCL2, OIP5-AS1, ARL15, USP27X-DT, TFDP1, SMIM10L1, SDC1, SLF2, ZBP1, AC008655.2, MINDY2, MIR548AZ, TTC32, DHX9, RABEPK, QARS1, SNX13, ALKBH3, ENSG00000203546, VPS52, PSAP, TWIST1, ADAMTS10,
NEMP1, NUMA1, VPS45, MPV17L2, CSNK1D, TSPAN13, RPRD2, NAV2, TBCB, ATOSA, ADAM11, AC015849.4, ITGA9, TAPT1-AS1, H4C11, RPL7P7, RPL18A, LINC01816, ZNF446, PCDHGA4, LUC7L3, AC048341.2, POU6F1, NOP16, LOC124900441,
ENSG00000235108, RGS9, STARD13, ENSG00000228274, ACOT13, TMEM248, BET1L, ENSG00000237797, IMPACT, ENSG00000230530, THBS3-AS1, WDR5, MCM8-AS1, AC016876.3, IGLV1-51, EIF2AK3-DT, DDR1, XPOT, IQSEC3P3, AC006111.1, METTL6, RILPL1, SCAMP5, ENSG00000273537, MTERF1,
ALDH7A1, ENSG00000279715, EPS15, SMC1A, CREBZF, PUM2, RPL15P20, SLC25A36, FAM135A-AS1, GPR161, PTOV1, DEFB130C, BLOC1S2, NARS2-AS1, SCPEP1, PDE8A, AP001046.1, PRR5, SNX27, RPLP2, LOC102723324, ENSG00000270846, AKAP13, SLC51A, PHF13,
APH1B, LEMD2, RNU6ATAC, SELENOW, MIR1272, ERBB3, DNAH7, AP1S3, ENSG00000204860, RALBP1, PITPNM1, RABGAP1L, PCBP1-AS1, ENSG00000272562, SAXO6, IFFO1, AC016027.1, RAB44, MMP25, ZNF623, GSDMD, BCKDK, RPL36A-HNRNPH2, ARL6, MIR193A,
SYF2, ZNF738, ENSG00000271040, SAXO2, ZSCAN29, NLRP12, ENSG00000228293, GPR75, ABCG8, RPL15P4, ENSG00000277957, TP53I3, PRADC1, TRNP1, ENSG00000259080, ZBTB37, TRADD, STXBP5-AS1, LINC02168, LOC124900339, CCZ1B, AC008494.3, ZNF354A, ENSG00000255073, ENSG00000259441,
CUL5, COPS3, PDE11A, SIGLEC5, ENSG00000258944, RN7SL638P, BMS1P4, ZNF2, FRMD4B, TMEM18, PIKFYVE, URM1, CIZ1, TSSC4, WNT10B, AC093904.1, ATP5MC1, DNPEP, AC091820.2, STK3, ATAD5, ALAS1, AC004839.2, SLC25A25, DERL3,
ENSG00000269307, ITGB5, ZNF92, TMEM169, MCPH1, ENSG00000228043, SPRTN, RBM42, TRIM24, MEF2C, SHC1, DRC3, HDAC11, NIBAN3, PSMD1, WEE2-AS1, MTHFR, RSBN1L, DFFB, ENSG00000179362, KIAA1586, ENSG00000260735, ENSG00000259288, DCLRE1C, TP53INP1,
LOC124900375, TMEM266, AC138123.1, ENSG00000235497, RPL17P41, HAUS8, CCDC12, THSD4, ASXL1, DEPDC4, ANO2, SNHG26, TTLL12, AFF4-DT, AL033528.2, PITPNM2, LCORL, SPDYC, LINC03100, DYNC1LI2-DT, PFAS, ARHGAP4, ENSG00000249141, PTHLH, LYPD3,
AC098679.1, NFAT5, AC104534.1, PGAM5, RPS14, ENSG00000233974, VAV3, AKAP2, ADCY1, HIST1H3B, POMGNT2, CHUK, LOC101929566, AC011676.1, KANSL1, CFAP144, CACNA1G, ZNF547, ENSG00000270562, SF3B2, KIF20B, ICAM2, MTURN, GATAD2B, HIVEP3,
AKAP12, MEPCE, RASD1, RNU6-289P, TPTE2-AS1, TMEM94, MYH10, GCA, SEC24C, PGK1, ZNF181, ENSG00000237436, ENSG00000279641, IL4I1, SLC35A4, ENSG00000228175, ENSG00000260101, PRR7, ENSG00000246627, ENSG00000225779, EEFSEC, TFEC, AC104506.1, ESRRA, FAM86GP,
MYO15B, TRAV36DV7, STOM, ITIH1, ENSG00000237347, SLC25A40, TNFRSF10B-AS1, AC009086.2, ECPAS, DBNL, TUBA1B, DNALI1, TUBAP2, RBM45, TCF3, DCPH1, ENSG00000253981, GSTCD, SDE2, POLG, ENSG00000204894, RPAP1, EHF, ENSG00000230555, PRPF3,
COX6C, AP001269.4, LOC124903667, IRX5, TMEM209, CASP10, AC010201.1, METTL15, PER2, AZI2, ANKEF1, CNNM3, ERGIC2, SYS1-DBNDD2, RNA5SP478, PRR19, ENSG00000283580, BAZ2A, GTPBP2, FLJ38576, DNAI1, ENSG00000274245, ZNF524, SNCAIP-AS3, ENSG00000225138,
ENSG00000267314, C12orf76, TSPAN14, AC073657.1, ARHGAP22, ZBED11, CTNS, ZNF708, RNU7-60P, ENSG00000266149, CD70, CIDECP1, MCFD2, PGAP1, CDC42BPA, CEP250, POLE3, AL356133.2, RPL36AL, ZNF740, DDX17, ENSG00000251296, ZNF391, DLL4, RSPO2,
FBXW5, ENSG00000276185, HNRNPF, ESAM, ASPM, AC009097.3, LOC124900369, KLF6, EDEM2, LINC01140, STX8, ENSG00000250329, AK7, HECTD4, UBXN2A, TMEM128, MINK1, CHCHD6, SLF1, HJV, VPS18, ENSG00000254105, SPIN1, SRP19, CLOCK,
ENSG00000260352, UGCG, IGHVII-53-1, ATP6V1C1, ZCCHC7, SERTAD1, ENSG00000268153, MGP, OLFML2B, TTC7A, ANGPT1, MYL6, TOP1MT, C6orf47, CCNE2, SLC16A13, ENSG00000236021, ENSG00000258476, ENSG00000111780, MMD, SLC39A14, TRDV3, ENSG00000234060, B4GALNT1, SLC2A3,
FSCN3, LINC02593, NRBF2, USB1, KMT5C, AC012676.3, ENSG00000224144, BCAR3, TRIO, GNB2, INPP5K, RPL9, CYP2S1, DEPP1, ENSG00000224579, PPP4R3B, AF111167.1, SHKBP1, CD82, TRMT10C, TMEM191C, MIR301B, AFG2A, ENSG00000237263, IFNGR1,
DNAJB9, POLD2, ZNF627, MIF4GD, RNPS1, AL353708.1, PTGER4, IL10RA, TRIB1, PPCDC, ALYREF, WFDC3, RBM18, 7SK, TNFSF10, GLT8D1, ENSG00000279584, NRL, POLQ, CCHCR1, GOLGA8B, MMP8, CDK4, AL138831.1, EMG1,
PPIE, ENSG00000261226, ING1, TULP3, ANKRD11, P2RX6, PANX2, PHF5A, RBBP8, KLHL26, ENSG00000246560, SNORD54, SRSF5, PSMD4, MIR4638, CD72, ARID4B, TSEN2, VEZT, KLLN, RN7SL813P, LOC105374042, PELO, CXCL2, QSOX1,
PLEKHM3, ZNF512B, PIPOX, ENSG00000269961, ATPAF2, ENSG00000260526, ENSG00000259826, ELOVL2-AS1, HSD17B3, RDH13, MALT1, LOC100507250, C11orf21, TRIM33, HBS1L, SNHG15, NDUFV2, RNU6-220P, TMEM114, TEAD3, ACCS, MT-TI, DOCK11, FUS, DNAAF8,
AEBP2, BSDC1, TPH2, TMEM74B, STMND1, MCM3AP, THAP3, ABITRAM, LRRC40, PLXDC1, AC009063.1, RPL31P18, F2RL3, FANCG, UBA52, PELI1, A1CF, SKIC2, QTRT2, CSTF3, AP2B1, RBMS3, AKAP8, TEX264, MAP4K5,
ENSG00000259231, BAD, BTRC, CACNA2D3, APPBP2, ZFHX2, LINC02205, ENSG00000253549, CPNE2, ENSG00000250115, SF3B5, DKK1, ARRDC2, LIPT1, SUMO2, MIRLET7IHG, NXF1, MEGF8, DENND3, TEX55, RAB11FIP5, SLCO2B1, POLL, FAM117B, SLC4A4,
MIR17HG, PPP1R8, AC007619.1, LDAF1, PIP4K2B, ZNF334, PTGR3, PIAS3, TMEM175, VKORC1L1, ENSG00000197536, AL392046.1, NDRG3, NR3C1, TUBB6, CD37, ENSG00000237637, INKA1, PDCD11, ZNF580, CEP83, CUL1, ENSG00000231424, RIPK2, LOC101927143,
RBM10, ENSG00000184068, ENSG00000233529, ZMYM3, H2BC8, RMP64, TRGV1, PTBP1, PACSIN3, AC005625.1, ZNF687-AS1, SET, ENSG00000267174, TSEN54, APBB3, BCAP31, SPRYD3, WASL-DT, ELP6, RAB3IP, LMO7-AS1, ZNF35, RECQL, ENSG00000255725, U2SURP,
RPL35AP, BAIAP2L1, RPL26P13, LINC00028, MYL6B-AS1, ZFHX3-AS1, AC135782.3, KDM8, MAX, AC005901.1, MED13, PSMD14-DT, ZNF225, NFKBIZ, PAFAH1B1, MOV10, ENSG00000144455, BCL2L15, USP9X, RBBP6, ENSG00000260493, USP17L18, HUS1, PIK3R2, CPTP,
TRBV9, CEBPA, RAP2A, SLC52A3, DPY19L2P3, SPRYD7, ABHD14A-ACY1, DHRS11, FAM149B1, MT1IP, AL512604.3, NCBP1, MKLN1-AS, SECISBP2L, POGZ, ENSG00000212051, TMEM123, SPACA9, LPXN, EIF5A, LZTFL1, ENSG00000227224, ENSG00000235010, CLSTN1, SMIM2-AS1,
ENSG00000259577, DLEU1-AS1, CLDND1, GNA15, ENSG00000215237, AC083843.2, SNX25, COPB2, RPS11, MTOR, TECR, FARS2-AS1, CPD, DGKD, AC100871.2, AC138207.4, RUFY1, DAB2IP, NDUFA13, ENSG00000235058, PYGM, EPB41L1, ENSG00000260342, ENSG00000233058, CDK13,
MT-TN, STIM1, RALA, SS18L2, ARHGAP27, SLC16A1, ENSG00000224614, AC074044.1, ENSG00000249590, MECR, ZBTB14, ENSG00000267452, PARP1, AC025031.4, AHI1, IGLV3-19, SPRR4, RNF24, EXOSC6, GDF9, SCAI, C8orf82, FBXL3, GGT1, PPT2-EGFL8,
TRIM31, ENSG00000229505, SCTR-AS1, OXCT2P1, STAG3, TOP3A, TUSC2, FAM111A-DT, ENSG00000236107, FBXO8, NEMP2-DT, ZNF778-DT, MRPS7, CIBAR1, PRIM1, SENCR, ENSG00000242735, FKBP3, SCUBE2, ERAP2, UQCC3, ZBTB34, FUBP1, CFAP52, AC004771.4,
CENPBD1P, RIMS2, SNHG4, KRT10-AS1, DORIP1, RN7SKP192, VANGL1, SYTL3, ENSG00000254610, CIC, SUB1, CRPPA-AS1, FANCA, ARHGAP33, SERAC1, FAM86HP, GEMIN5, AGAP1, GPS2, TMEM50A, CDCA7L, MCM2, HSPA14, RNMT, BANK1,
RIOX2, ARMH4, RPLP2P4, ENSG00000267858, IL2RB, DNPEP-AS1, RNVU1-27, PRH1, KHDRBS3, TRBV23-1, ENSG00000261595, PURB, SEMA4A, NFKBIE, IRF2-DT, DERA, IQGAP2-AS1, LINC00954, CAMTA2, JAK3, RP9P, POU4F1, SLC4A8, KLC4, MRE11,
HEBP2, SRRM5, HDAC7, LINC02068, MPV17, PRKRIP1, DOK4, CMPK1, TRAV30, FBXO5, ANKRD24, PMS1, GRB2, FRAT2, ENSG00000280734, CCNL1, FGFBP3, CST11, EXOC8, NUDT17, MFSD6, HSPA8, MIR4512, RPL23AP12, ENSG00000248996,
ENSG00000279732, NAGPA-AS1, ZFP62, LMAN1, CCNDBP1, TAS2R41, DOCK7-DT, CPAP, RIBC1, ANAPC16, SLC25A4, TWF2, ENSG00000253180, NT5DC4, PBRM1, ENSG00000255518, CEP57, ATXN7L1, BRAT1, GORASP1, SHMT2, RPL22, ZNF326, DNAH14, PPP4R1,
DHCR7, PKD1L3, PARP3, CTSH, LOC105370921, SRSF10, DBP, TTYH1, CLTC, PAPOLA, WDR11, GRB10, ENSG00000260103, AL355001.2, ENSG00000272931, MYCBP, TMEM179B, TSGA10, SRSF1, PPP1R15A, SLC30A9, NECTIN3, RASGEF1C, DENND5A, RAPGEF5,
ZFP28-DT, CDK6, FADS2, PKP1, NRF1, ENSG00000236604, ENSG00000249898, ENSG00000263934, SMIM13, CD99P1, AL109954.1, TMUB1, LYSET, SFR1, ENSG00000259347, ATF1, KRABD5, ZYG11B, SHISA3, CHORDC1, SFTA2, DDI2, SDAD1P1, KLF16, AIF1,
MTTP, ENSG00000198948, BNIP3L, MRRF, KPNA2P1, TRAV6, TNFRSF21, FCMR, CHAMP1, MIR9-1, ENSG00000283321, PRELID1, MIAT, ENSG00000232815, MAP4K3, RNY1P14, DPP8, LZTR1, TRAJ44, ENSG00000245330, SLC2A6, STUB1, INCENP, MIR644A, LOC124905166,
OTOP2, AC069185.1, RNU1-19P, ENSG00000186184, EEF1B2, GPR82, SLC25A23, TBXAS1, DUSP5, CCDC39-AS1, LCA5L, OPRL1, ZNF564, CDIPT, NIF3L1, SAT2, TACC3, ENSG00000227398, COX10, LCK, ALG1, TBC1D4, CYB561D1, UBE2R2, TAF11,
PDXDC1, UBE2C, RNU6ATAC2P, CA11, PPM1M, RPS12P24, ENSG00000152926, ENSG00000235513, SNHG32, ENSG00000279155, AC010504.1, AL132801.1, RN7SKP114, ENSG00000271361, DMXL2, OR2T11, IFT70B, AC010205.1, AC116036.2, EPC1, RACK1, ENSG00000256810, PLD1, CMTM2, TIMM29,
IFT122, ANKAR, GNB5, ENSG00000253535, ZBTB35, SPECC1L, ZNF692, SNRNP200, GCK, AC100830.2, DNAAF10, EPN1, MBTD1, STRN3, CHST12, AC073283.2, SOS1, FZR1, CCER2, NKX3-2, MCCC1, AGO1, ARHGAP21, HLA-L, SEC13,
SYNPO2L-AS1, KLHL6, H2BC7, POLR2G, ARHGAP11B-DT, ZNRF2, AL162258.2, PPM1G, ENSG00000268230, ENSG00000176912, PLA2G12A, CHMP4C, ENSG00000263551, BCAS1, ZSCAN22, NCOA3, KCTD7, RPL3, NEDD8, ADAMTS17, MS4A5, ATP11B, TF, Z93241.1, LOXL1-AS1,
MIR3923, LOC105371083, ATG5, TEFM, ENSG00000185168, HNRNPUL1, ENSG00000122043, FASTKD4, ENSG00000251184, NLRC3, NME1, SPP1, ASB6, LINC00479, ST8SIA1, DGKA, SPRYD4, CNPPD1, FARP1-AS1, FLVCR1-DT, OLA1, PTGFR, KRT18P5, PSMD9, RPL31P38,
SOAT1, AC012508.2, C2CD3, ZNF44, C2orf92, RNLS, PAIP1, TM4SF1, RNA5SP88, ROCK2, BLTP3B, LACTB2, ELFN1-AS1, RASSF6, ENSG00000267280, RDM1, WDR35-DT, PTPDC1, MTCO3P12, HGD, SCAND3, SLC30A6, MIR3680-1, ELF4, TENT4B,
CCNA1, SORBS2, AC084871.1, PQBP1, STRIP1, KLK10, RAP2C-AS1, ANKRD44-AS1, MIR194-1, XNDC1N, CRIM1, CADM2, ENSG00000261575, SEC62, AL121944.1, MAP7D3, FXR1, DNASE1L3, ENSG00000224086, AF001548.2, TVP23C-CDRT4, MCAM, BET1, ENSG00000225063, MIR4674,
MRPL40, ZBTB4, ELP1, CIAO2A, EOGT, TRMT1, TCF7L1, ENSG00000244239, USP8, TMEM256, GRN, CCDC191, CIBAR2, HLA-DOB, ERBB2, MRPL16, RBM33-DT, ISG15, GOSR1, ALCAM, MFSD8, RN7SKP134, ZMYND19, SSH2, SNX3,
RNA5SP298, LINC02643, DDA1, ENSG00000159712, DHRS12, DPYD-AS2, AC006299.1, MPHOSPH10, OXT, IMMT, DNAJC8, RNF103-CHMP3, MT-ND6, GTPBP8, CMTM8, ENSG00000269921, PTPRO, SNAP29, AP000894.4, ANKRD42, EOLA2, S100A6, MRAP-AS1, LYPD5, ENSG00000237864,
PPA2, MAP4K1, AC008906.1, ELL, NCF2, EDC3, CDC42BPB, EXOSC8P1, TMSB4Y, LAMTOR5-AS1, DCAF15, RBM27, KCNIP2-AS1, ODAD4, COMMD2, ENSG00000253217, MIR7155, NSUN5, ENSG00000214265, ENSG00000273596, ZSCAN16-AS1, ENSG00000258754, AC124303.1, MIR5700, HMG20A,
APMAP, SCG3, ENSG00000225938, ENSG00000201533, ENSG00000274884, AC092159.3, TRAPPC10, RNF144A, SLC47A1, IFI6, CSRNP2, FAM222B, ENSG00000230955, ENSG00000259066, PAQR5-DT, HERPUD2, LINC01607, FAM111B, MAP2K2, AC022916.1, AHCYL1, ABTB1, GID4, ENSG00000220412, SUGT1,
MFAP2, RPS20P20, APOM, LINC02614, PALD1, GPRC5C, FAM24B, PAAF1, FAM3A, P2RX1, EIF2B5, ENSG00000256514, INTS11, LRP8, DNAAF19, ENSG00000267375, DPH6, PMFBP1, MT-TM, TMA16, EIF2B3, SPINK6, ERLIN1, DZANK1, BRPF3,
LIMCH1, KIF20A, CRYGS, SPEN-AS1, ZNF697, ZNF451, ENSG00000279173, CCNG2, SPATS2, ATG16L2, LOC124906712, RSPH14, ECT2, AC087239.1, SCAPER, TPRG1, FFAR2, DHX58, ENSG00000279348, AC023790.2, ANKRD33B, LINC01431, JDP2, MIR638, ENSG00000227671,
TMEM185B, SKIC8, ICA1L, GCLM, RAB5IF, PRDX5, HMGA1, AC012507.3, DGKG, COQ9, LRRC71, ANO10, PPP1R9B, ZNF792, ENSG00000253390, H2BC17, PRMT2IP, TMX2-CTNND1, MTRF1L, SLC26A11, STK38L, SLC12A6, MATK, NAXE, ENSG00000261459,
PHF23, GUCY2C, SNORA80D, KATNB1, AC022509.3, EXOSC9, ADGRD1, NCAPG2, ORC4, MT-TL1, RNF114, HELQ, HINT2, IL40, COX15, SNX14, ADAD2-AS1, LOC105375903, NFIB, TADA1, SNX17, SEL1L, BPNT1, ENSG00000233672, SLC20A2,
MIR3132, ENSG00000256594, ELAVL1, GATC, SMYD4, TMPOP2, AL158071.4, CMIP, RBFOX1, HROB, MIR4733HG, TRPM4, TKFC, IGLV11-55, RN7SL1, DHRS4, EMSY, PLEKHA2, LAG3, RAP1GAP, RCL1, ANGPTL6, ENSG00000245059, EPN2-AS1, DHX57,
NFYA, CT62, CCR1, CPEB1, IQCF2, AC011899.3, RDH16, AQP11, GIMAP1, ZFR, ALKBH8, IFNAR2, GLI1, UPF2, TRIM7, ENSG00000233990, DLG1, INPP5A, AL662844.4, ENSG00000229666, ANAPC15, CKB, RNF14P3, KBTBD7, FAS,
THG1L, HERPUD1, ENSG00000259393, PTK6, NOXA1, ENSG00000177337, SNORA80E, CENPF, ENSG00000275674, MIR3189, BZW1, RGS12, PCID2, YIPF1, SELENOM, NAV2-AS4, BMF, MUTYH, RNFT1, ENSG00000279257, AP1B1, TMEM106C, LINC03009, PHF1, PSMG3-AS1,
ZNF557, TREML1, SIGLEC7, RCOR3, LINC02889, PSMG4, C19orf25, LOC101928053, ENSG00000164053, IGLV7-46, RPS4XP8, RNU6-992P, TEN1, ENSG00000224311, PTPN4, DHODH, ATP6V1E2, SALL2, ENSG00000283411, MRPL46, ENSG00000255292, NDUFA6, CLDND2, ETNK1-DT, DUS3L,
CEPT1, KTN1-AS1, ENSG00000250600, CRISPLD1, SLC66A1, CD59, GLS2, PTPRE, TRIM68, DEPDC1B, ACIN1, ZNF530, SNAI3-AS1, PGAP4, IFRD2, CFLAR, C1GALT1C1L, CD244, TIMP2, IMP3, SMPDL3B, NPM3, SH3GLB1, SIGLEC10, ANXA11,
ENSG00000228432, CLPX, TSC22D3, MFSD1, ENSG00000267321, POFUT3, ST8SIA5-DT, THAP7-AS1, TREML2, ASTE1, MATCAP1, MRPL1, RHBDL3, CYC1, ATG101, HLCS-AS1, SUPT5H, DCTN6, CCNB2, ENSG00000276868, LINC01270, MIR4704, PFN2, PET100, TBC1D25,
TMEM117, FHAD1-AS1, ENSG00000269646, PLSCR4, CDKN2D, SPTLC1, HNRNPH1, TMEM184B-AS1, ZNF594, ENSG00000280367, AC004854.2, AC011726.3, THAP4, AGBL3, NOP58, GP6, HNRNPAB, FAM228A, PSMA7, RPP38-DT, DPY19L4, LGALSL, ZNF688, AL161716.1, AC093248.1,
CPT2, INKA2, VMAC, ABCA3, XRCC5, NDUFS5, CEP131, ENSG00000262001, SOD1, LOC105371079, ZFAND2B, BCAT1, ENSG00000259258, UQCRQ, LOH12CR2, NSMAF, SERPINF1, TXNRD1, DYNLT5, CBX3P2, EZR, DPY19L2P1, AC095057.2, SLC75A1, COPG2,
ENSG00000261423, AC090617.2, KRTAP5-7, PRR5L, AC023137.1, AC136469.1, TTC39C, CTSD, AC087752.3, TMEM234, CCDC47, PARP16, ENSG00000259712, PRSS22, ARRB2, SPATA2L, ST18, FAM76A, POM121, AL359711.2, RHOBTB2, CFAP119, RPP40, ENSG00000242244, MIR6752,
PLSCR1, ENSG00000279422, SATB1, EFCAB13, ENSG00000253691, LMO2, PRR29-AS1, AL390066.1, TXLNB, LINC01159, AL357314.1, USPL1, ENSG00000269588, ENSG00000251131, AHCY, MACF1, ADRA1B, GBP5, GNAI2P2, TMEM143, CASP3, DLAT, IPO5, TMED3, PURG,
FASTK, ZNF799, DET1, SLC4A2, WIPI1, OAS1, CCDC183, YIF1B, BABAM1, FBXO32, INTS1, AC109349.1, TOR1A, SPCS2, PDZD7, NEMP2, RPL10P15, AC008914.1, RNPEP, ZDHHC11, PDE4D-AS1, ENSG00000277830, ZFP41, MED15, PAFAH2,
TIMM23, CNTD1, AC093607.1, AC002563.1, HPS1, HSD17B2, GNB1L, SLC67A1, LAMA2, TMEM64, DCTN6-DT, XPO6, RPS27, ENSG00000240427, CFAP298-TCP10L, PRPSAP2, CNBP, AC112721.2, CMTM4, CHAF1A, KLHL22, PRR5-ARHGAP8, ENSG00000215380, ENSG00000250666, TRIM4,
ENSG00000100101, IGLL1, METAP2, LOC101927269, ENSG00000234703, IFT140, NUDT6, ANP32E, AL358472.4, GBGT1, ATP1B3, OR6C66P, PTPRB, ENSG00000176882, IFITM1, HNMT, ZDHHC23, FBXO21, NSUN3, ENSG00000255835, MIR1208, AL589935.1, ZNF232-AS1, RNF216P1, ANP32B
